GO term: signal complex assembly
Species: Mus musculus
Database: Gene Ontology annotations
Description: The aggregation, arrangement and bonding together of a set of components to form a complex capable of relaying a signal within a cell.
Identifier: GO:0007172
Synonyms: signal complex formation
Parent terms: is a regulation of signal transduction; is a protein-containing complex assembly
Aspect: biological process
Evidence codes: IEA electronic annotation

Genes annotated directly (2):
- Ptk2 (PTK2 protein tyrosine kinase 2): involved in, IEA
- Ptk2b (PTK2 protein tyrosine kinase 2 beta): involved in, IEA
